# TBPL2 (TATA-box binding protein like 2)

Organism: Homo sapiens
Source: ChEA3 tissue library, breast
Content: genes co-expressed with the factor in samples of this tissue

Co-expressed genes (300):
RP11-688D15.2, MRPL50P1, ZNF725P, GAB4, MAS1LP1, RP11-193H5.9, RIPK3, AE000659.41, CSNK1A1P3, NDUFA5P9, XXBAC-BPG13B8.11, TRAV15, OR56A4, RP5-935K16.2, RP11-79P5.10, RP11-673D15.8, DHRS4, PTP4A1P7, OR9I3P, AC004854.5, ZNF847P, UPRT, CT476828.11, CT476828.22, ATP6V1G1P7,
AKR1B1P8, FRG2EP, SPIN2A, RPS7P9, AIMP1P1, AP000641.1, BOLA2P2, RP11-641C17.2, IL4, RRAS, SUGT1P3, AL137860.1, RP5-961K14.2, AC079448.1, AC026248.1, AP000936.5, DNAJA1P6, RP11-193H5.7, RP3-509I19.1, C1QA, TAS2R43, AC073135.3, POLR2D, CLUHP10, KRT18P33,
KRT18P6, RTN3P1, RP11-616M22.10, ARMS2, NCR2, RP11-170L3.7, SYF2P2, ZNF726, OR10D4P, FBLN7, HNRNPA3P12, RNGTTP1, HMGN2P11, SPIN2B, AC136352.3, SLC25A15P4, RP11-301G23.1, ENPP6, OR5AP2, FRG2C, ST13P15, PNLIP, RARRES2P11, ESRRAP2, RP11-270F18.2,
GAPDHP50, SEC11A, RP11-57B24.1, KRT18P51, CTA-242H14.1, FRG2B, RP11-429P3.2, RP11-359H18.2, RNF11P2, SLC22A20P, AMDHD1, KRT18P7, MAGEB6, AC114812.9, AC078899.3, RPL29P11, CTC-539A10.7, PABIR3, DEPDC4, BBS5, RARRES2P10, RP11-763B22.11, RP11-757O6.6, GIMAP1, DDC,
MCM10, NKAPP1, ORC2, TIMM23B, RP11-629O4.1, NAP1L6P, MTCYBP14, GVINP2, LMNTD1, HNMT, DYTN, CLUHP5, CD160, RP11-114G11.3, VN1R68P, KRT18P37, FRG2FP, CEACAMP9, FNBP4, TAF8, OR2L8, MORN4, EFL1P1, AC007395.4, LHFPL7,
CPSF4, TSSC2, HAMP, FUT1, HNRNPA3P5, DRGX, ECD, DHRS4L2, RP11-302B13.5, SLC6A7, RNF144A, ASB11, ZNF791, RP11-79E3.1, SCN10A, PADI6, HSCB, CHCHD3P2, LCA5L, FAM221A, CCDC186, RP11-404K5.2, RP6-22P16.1, RP11-193H5.8, TUNAR,
NRXN3, KRT18P22, SPRR1A, OR10G8, RNASE10, RP11-32B5.1, CFAP97D1, HSPE1P27, TCP11L2, AC009060.2, FAM178B, RP11-551L14.4, RP11-1109M24.14, RUBCNL, RP4-701O16.5, OR4F13P, GAPDHP31, ELOCP33, RP11-208P4.1, KRT18P35, MYADML2, GTPBP10, AC009963.6, AC092798.2, AC069542.1,
RP5-1198O20.5, ZNF723, CTD-2568A17.1, CH17-164J11.1, C20orf144, SF3A3P1, UNC45B, FUNDC2, TMEM196, RP11-403P17.5, TSHZ1, RP11-565P22.6, TAS2R30, RP11-347H15.2, C3orf18, TANGO2, RNF207, AP006285.1, AP006285.2, VPS33B, RP11-307A17.2, INSL6, AC114760.1, RNASEL, ARX,
TBC1D24, ACKR4, LRRC34, POLR1A, RP11-613M10.8, OR2T35, NDE1P2, DHRS4L1, MSANTD1, ZNF596, ZNF321P, GPR139, TASL, ACSBG1, AKAP3, SLC71A3P, AQP8, FBXO40, POU6F1, SLC12A2, PLA2G4C, CTD-2192J16.17, RP11-536P16.5, UBE2L5, STPG1,
PLD6, RCSD1, HSD11B1L, ALOX15, HIVEP3, FUNDC2P2, ZNF567, LINC03042, MYT1L, POU5F1B, TSLIG3C, TAS2R4, RIOK2, RPL30P11, ZNF397, RP11-805F19.4, PKD2L2, AC063976.7, TADA2B, ZNF483, DUSP19, DLEU1, C2CD3, CTD-2554C21.2, DCX,
DCTD, H4C16, AKR1B10, RP11-629F19.1, NANOGP6, AB019441.29, LRRC9, ST8SIA5, RP11-506B6.7, PSMD10P2, CD86, CLXN, ATP5F1AP10, RPS4XP13, H2BW1, RP11-365F18.3, HTR3B, SEMA6B, RP11-154D3.1, RP11-809N15.3, PRKY, LPA, OR6X1, HNF1A, EFNA2,
ACTG1P9, OR9A3P, STKLD1, BNIP3P41, RP11-77H9.1, DISC1, BNIP3P37, GABRR1, POTEH, ANKRD34C, RP11-567M21.3, ZNF253, LRRC37A5P, OCEL1, PIF1, RPL21P122, UTS2B, PCDH11Y, RP11-820K3.3, URGCP, CRIPTO, ARL5C, VAV1, RP11-293F5.8, CHRNA1
